progressive microcephaly with simplified gyral pattern and cerebellar hypoplasia
Xenopus tropicalis, Alliance of Genome Resources disease annotations

A congenital nervous system abnormality characterized by severe to profound global developmental delay with inability to sit or walk independently, almost no cognitive development, poor visual fixation, and absent speech; progressive, severe microcephaly; and notable structural brain abnormalities apparent on brain imaging, including simplified gyral pattern, lissencephaly, partial or complete agenesis of the corpus callosum, enlarged ventricles, and cerebellar hypoplasia, that has material basis in heterozygous mutation in the CRNKL1 gene on chromosome 20p11.

Identifier: DOID:0070716
Synonyms: MGCH; MICROCEPHALY, PROGRESSIVE, WITH SIMPLIFIED GYRAL PATTERN AND CEREBELLAR HYPOPLASIA
Parent terms: is a autosomal dominant disease; is a congenital nervous system abnormality
Evidence codes: IEA electronic annotation

Associated genes (1):
- crnkl1 (crooked neck pre-mRNA splicing factor 1): implicated via orthology, IEA based on CRNKL1 (Hsa)
